Organism: Homo sapiens
Source: ChEA3 tissue library, pancreas
Content: genes co-expressed with the factor in samples of this tissue

Co-expressed genes (300):
ZNF154, ZNF431, IRGQ, ZNF160, TTN, ZBTB37, ZNF841, ZNF8, ZNF611, AGO3, ZNF850, UNC13C, ZNF808, ZNF529, ZNF814, MTRNR2L1, ZNF549, ZNF445, SMG1P1, TPM3P9, BLOC1S6, FAM227A, FAM241A, LRIG2, ZNF793,
MORC4, ZNF347, ZNF382, ZNF432, ATP6V0A2, TTC6, ZNF124, ORC4, ZNF587, ZNF621, ZNF608, WDR73, ZNF587B, TMEM45A, ATP9B, MDM4, PCDHGA8, ZNF606, ZNF660, CNKSR3, SACK1F, MDM2, ZNF765, ZNF264, ZNF224,
AC073333.1, SPATA6L, ZNF791, EFCAB6, KPNA5, ZNF440, RPAP2, MTRNR2L11, GNRHR2, ZNF3, ZNF701, RP11-153M7.3, CDKL5, FBXL20, KIAA1328, ABCC6, SULT1B1, TIGD1, RP11-1023L17.1, CFLAR, MTRNR2L6, NCBP3, SHPRH, GSG1, OTUD7B,
ZMYM2, ZNF506, FRK, NAIP, FSIP2, NOPCHAP1, MMP16, SCAI, SFT2D2, RBM5, PCDHA9, DZANK1, ZNF426, ZNF383, ZFP42, SCAND2P, GPATCH2L, CHFR, ADGRD1, ZNF292, WDPCP, CCDC141, ARHGAP28, ODF2L, MAPKAPK5,
HINFP, ASB3, LRCH3, NPIPB4, ZNF552, SYT2, ZNF605, CHD7, DCDC1, CYSLTR1, MTRNR2L10, ZNF225, TBC1D8B, PCGF3, PUS7L, BAZ2B, ZNF891, ASTN2, USP49, DMTF1, DNHD1, ZC3H14, POTEI, KANSL1L, INPP5B,
SFXN5, LHFPL5, CSPG4P12, CSMD3, HERC2P9, DDHD1, LINC01347, DPY19L3, HUNK, ZNF788P, ZNF544, ZNF37BP, STAG3, REV3L, CCDC30, C4orf36, LRIG3, CYP8B1, MIPOL1, TMEM182, RP11-216M21.1, CRYBB2P1, CATSPERG, AC017081.1, AC017081.3,
B3GAT1, PDE6A, KIF6, HTR3B, COLEC12, MTRNR2L12, LUC7L, ZNF442, CORIN, PARGP1, HYDIN, RPP14, ZNF813, N4BP2L2, ZNF713, EPB41L4A, DNAJC10, GK5, ZNF19, PARP15, POU6F2, CHMP1B2P, GFOD2, OLA1P3, ZFYVE26,
FCAR, C2orf92, ZNF385C, TMEM212, ZNF26, ZNF519, PCDHA4, ZNF714, SMG1P3, HIF3A, ZNF829, DST, GOLGA2P5, BTBD19, IFT81, DRC3, OSBPL2, CFAP69, LINC02210, KANSL1, C8orf34, ZNF665, UBAP1L, DRAXIN, ZNF83,
ZNF585B, ZNF320, NUTM2D, DNMT3A, AC024560.3, MTRNR2L8, C5AR2, KIF27, SPTLC3, HERC2P8, PCNX4, ARL17A, AGPAT4, POU2F1, SLC4A5, ZNF774, RP11-393I2.2, ALOX12P2, ZNF460, IPO5P1, REL, RP11-226E21.4, TCTN2, HERC2P5, FBXW12,
MPV17L, ZBTB46, EFCAB5, KCNJ13, HYDIN2, ANKLE2, C2CD3, FER1L5, EP400P1, UGGT2, GAPDHP49, TOR1AIP2, TYW5, HTN1, PPP1R9A, GTF2IRD2, FAM228B, ZNF280D, ARHGAP22, ZNF101, AC009060.1, ATXN3, SFXN2, ST3GAL2, SEPTIN7P2,
PLEKHH1, LDHAL6CP, SLC18A1, BTBD18, ZNF875, FTO, ADGRD2, FAM153B, SMG1P7, LPP, ZNF266, RP11-124L9.2, RP11-551L14.4, ZNF321P, AC090154.1, H3C6, EFHC1, RP11-307A17.2, HELB, KALRN, CHN2, UTS2B, PCDHGA6, DNAH6, FMO5,
ZNF419, LASP1NB, GTF2IP12, OPRM1, IGHVII-30-43, STXBP4, AMD1P4, ZNF439, ZBTB8B, AF111168.1, ZNF334, ASPA, PRDM7, UPB1, RP11-419C5.2, GRM6, FGD6, STARD9, ACSM2B, ZSCAN30, KLC1, PRDM14, LRRC57, STRC, SKIL

Transcription factor: ZNF528 (zinc finger protein 528)
